# breast diseases; breast neoplasms;

Organism: Homo sapiens
Source: Harmonizome dataset GAD Gene-Disease Associations
Set type: disease
Association: gene-disease associations curated from genetic association studies
Measurement: genetic association by data aggregation from genome-wide association and other genetic association studies

disease cluster belonging to disease group cancer (Genetic Association Database)

Genes (7):
- XRCC1 (X-ray repair cross complementing 1)
- ERCC5 (ERCC excision repair 5, endonuclease)
- ERCC4 (ERCC excision repair 4, endonuclease catalytic subunit)
- RAD23B (RAD23 nucleotide excision repair protein B)
- ERCC2 (ERCC excision repair 2, TFIIH core complex helicase subunit)
- XRCC2 (X-ray repair cross complementing 2)
- XPC (XPC complex subunit, DNA damage recognition and repair factor)
